microRNA set: retinal rod cell differentiation (GO:0060221)
Species: Rattus norvegicus
Database: miEAA, GO Annotations indirect mature

microRNAs (4):
rno-miR-124-3p, rno-miR-98-5p, rno-miR-17-5p, rno-miR-101a-3p
